# CAMA1 BREAST TenPx04

Organism: Homo sapiens
Source: Enrichr library CCLE Proteomics 2020
Set type: proteins with high abundance in a cell line or tissue by mass spectrometry
Resource: https://portals.broadinstitute.org/ccle

Genes (540):
TUBGCP4, NAT1, EOLA2, DPP3, ATP2C2, DDHD2, MIA2, GET1, FAM174A, CYC1, TMTC3, POLB, NCAM2, CELSR1, PLCB4, PNPLA8, CHRNE, FABP7, EBAG9, SLC25A33, VPS35L, ELOVL2, TOMM5, PEX1, FUT8,
GGPS1, SLC9D1, WDR20, BRWD1, RPL26L1, PEX10, PAN2, EPN3, TMEM62, KLHL8, DTD2, DGKH, LIG3, SLC25A18, NELFA, ASAP3, DOP1A, SLC25A44, POMT2, USP30, SIAH2, PLEKHN1, ZKSCAN1, RHOT1, DNAJC1,
LARS1, ARFGEF1, ATPSCKMT, TSC22D3, DCAF4, ARF5, UBIAD1, ALDH8A1, EFHD1, DUS2, USP53, NOS1AP, LNX1, ZNF273, SIGIRR, PIAS3, LTAP1, ZNF652, PSMD5, AURKAIP1, KLHDC10, COMMD10, MOV10, SAR1B, RPGRIP1L,
SEPSECS, SCIN, TGDS, TBC1D16, PGAP2, AP1B1, PITX1, NAGK, SGSM3, BNC2, MAPT, SLC71A1, TBC1D12, HARS2, SLX4, OPLAH, MSH3, LCMT2, CDAN1, SCAI, NF1, DNHD1, PLEKHF2, TMC1, PGS1,
STIMATE-MUSTN1, TXNRD3, YIPF1, ARAP2, ESPNL, IARS1, CERS2, BAK1, ANAPC11, ABCB5, GLO1, SEC31A, ASB7, ISOC1, SCYL1, NCDN, DCXR, EEFSEC, PIK3R2, ZNF76, DNAJC19, PREX2, SEC24A, SSH2, PEX11B,
TOB1, HBG2, UBR2, CAPZA1, ZNF16, SCYL2, USO1, YIF1A, POTEI, DRAP1, AP3S2, PRUNE1, HID1, REL, FGB, VWA8, GNG7, ACO2, EXD2, PPP2CA, PEX6, ACOT4, FCSK, FBXO38, MAP3K3,
EPS15L1, ISOC2, ENTPD2, FGA, RAP1A, SARS1, PRODH, KLRG2, DHRS13, MGST3, LDAF1, EFNA1, DIP2A, UVSSA, PIK3CA, NEU3, CRYM, GUCD1, NIPSNAP3A, ELAPOR1, KDM8, ARFIP1, POGK, RTN2, CLASP2,
SLC27A4, GOLGB1, SEC14L2, MROH1, DENND2D, FGG, SNX6, ABAT, AKR7A2, SNX18, PHKG2, CCDC106, NBEA, HECTD4, TRPS1, VPS13D, MTCH1, FAM114A2, GSK3B, RO60, UBTD2, MYH4, PGR, RDH16, SIGLEC6,
HBB, SETD6, UFC1, INPP4B, UNC13A, FTO, BCAT2, MARF1, STX18, CA5B, CYFIP2, RBSN, ZNF419, CRBN, DDX25, PHKA1, DNMT3B, MTHFSD, C6orf136, SMAD5, TM9SF1, COG3, CUL4A, ABHD13, RCAN3,
MCCC2, SEC24B, ADAP2, BCAS3, VPS29, CRADD, CEP85L, SERPINA5, GSTCD, WWOX, PIGM, MB21D2, TRIM31, HSPA6, CUL9, AGL, DMRTA2, FNTA, COLEC10, STRIP1, TCEAL5, ZNF747, CAMLG, DNAJC14, LZTR1,
MRPL34, PYCR1, PPP1R37, SEC16A, GPD1L, SENP7, ZFTRAF1, STK31, PDCD6IP, SLC37A1, WDR47, RPP21, ALDH5A1, RUNDC1, NPEPL1, AUH, PMVK, ARHGAP35, VDAC3, PCCB, COA8, NAALADL2, HECW1, B3GALNT1, POMK,
GPX4, DAPK2, COG2, RNPEP, UFSP2, PXYLP1, TAF4B, HBG1, AP1M2, NHERF1, RAB11FIP3, FLAD1, BTBD9, LYSMD1, PGGT1B, CMTR1, MAGI3, DENND2A, ENGASE, CANT1, OTUD7A, THSD4, RNF139, TNFRSF6B, RGPD2,
ZDHHC7, FBH1, BLTP3A, TGFB3, PTK6, DARS2, DNPH1, PPFIA1, SERPINB10, WDFY3, ARMCX5, CAB39L, FBXL19, SH3PXD2A, PTP4A2, CASZ1, NDST1, MAN1B1, COG1, TLE5, ERMP1, BLVRA, SGK3, DHTKD1, PPP2R5D,
CHMP6, ESRRB, KIAA0040, PPOX, ERCC4, KCNK6, PPT1, SLC2A10, S100A13, ETNK2, DCAF8, SORD, KRTCAP3, ZER1, RAB5A, ZNF800, SLC27A3, SI, TRPC6, AP1G1, ITPRIPL2, NSF, RAB17, DNPEP, DCPH1,
HERC1, ADCY6, PLEKHF1, MAGT1, SH3YL1, PPA2, FREM2, B4GALNT2, COG8, ZNF791, GNAI3, MRPL17, STX17, ABL1, COG7, PPFIA3, MAN2B2, TOMM70, GSTZ1, DHX29, PCDHA13, TCAF1, RPS6KB2, RNF141, RXRG,
TBC1D9, GALNT6, ROS1, SBNO2, BPNT2, SNAP23, VPS26C, CPT1A, ACOX3, SLC25A24, DFFB, QNG1, TBC1D22B, DCP2, RSPRY1, VANGL1, PDCD4, PEX26, DEGS1, MUM1, GALNT10, TTC9, AP1S1, BNIP1, OLFML3,
TBC1D17, CRABP1, SEC23B, FAM20B, DDX20, GOLGA8Q, PPP1R16A, ABCC6, ZC2HC1A, RNF14, TTLL5, TRIM3, SURF1, DIP2B, ZNF823, DHRS1, RALGAPA1, GDPD3, MRTFB, HSPB8, KYNU, YBX2, TMEM63B, DBT, CEPT1,
EPB41L4B, PPP1R3D, VPS13B, TOMM40L, TMCO4, SHOC2, FNBP1L, IKBKB, MACROD2, PLGRKT, F7, ERLIN2, IGFBP5, NPEPPS, UQCR10, GATA2, PPP2R5C, SREBF2, DALRD3, ERGIC1, PLXNA3, CUL7, MRS2, ABHD5, JARID2,
RUFY1, IGSF3, PCYOX1L, MRPL47, PHLDB3, HOXC13, GREB1, HTT, PHKB, PIP4K2C, VTCN1, CD180, C1orf226, PIK3C2B, ELMOD2, COG6, THEMIS, PCCA, PDPK1, CTSF, MYH15, CLCN2, NPNT, MRPS34, NME3,
IFIH1, ATP7B, FBXO9, NRBP2, PPP2R1A, HSPA1A, TMEM167B, TRPC4, GSK3A, COG4, DHDDS, ALDH9A1, LRBA, CAPN7, TRAPPC9, CYP4F22, MARCHF5, CCDC93, TUBGCP5, ZMIZ1, NAGA, MYOM2, RARA, PXMP4, CDK5,
BAG3, TBC1D10A, KLHL22, FHIP1A, TM9SF2, CLCN4, REEP5, PPP6C, TRERF1, ANXA6, SLC66A3, TNPO3, MAPK11, CD47, ZNF92, PIGX, FAM9C, TRIM39, FARS2, COMMD5, BRD9, CAPZB, NEDD4, HSD3B7, IL33,
PHAF1, TTC39A, MAN1A2, GSTM3, PPP6R3, NELFB, UBE3B, TBC1D30, MAB21L4, MFAP3L, TET3, MYH3, GGT6, GCNT1, ARL1
